Organism: Macaca mulatta
Source: Gene Ontology annotations
Aspect: biological process
Evidence codes: IEA electronic annotation; ISS sequence or structural similarity

Genes annotated directly (1):
- CHI3L1 (chitinase 3 like 1): involved in, IEA; ISS

Genes annotated directly: involved in, IEA (16):
IGBP1 IL1B IL1R1 IRAK1 IRAK2 IRAK3 MYD88 PRKCA RELA SELE SMPD1 SNCA SRC TNFRSF11A TRAF6 YTHDC2

Further genes annotated to more specific terms (37):
- ADAMTS12 (ADAM metallopeptidase with thrombospondin type 1 motif 12)
- ADAMTS7 (ADAM metallopeptidase with thrombospondin type 1 motif 7)
- ANKRD1 (ankyrin repeat domain 1)
- CACTIN (cactin, spliceosome C complex subunit)
- CCL5 (C-C motif chemokine ligand 5)
- CXCL8 (C-X-C motif chemokine ligand 8)
- DAB2IP (DAB2 interacting protein)
- EGR1
- GBP3 (guanylate binding protein 3)
- HAS2 (hyaluronan synthase 2)
- HIF1A (hypoxia inducible factor 1 subunit alpha)
- HYAL1 (hyaluronidase 1)
- HYAL2 (hyaluronidase 2)
- HYAL3 (hyaluronidase 3)
- IKBKB (inhibitor of nuclear factor kappa B kinase subunit beta)
- IL1RAP (interleukin 1 receptor accessory protein)
- IRAK4 (interleukin 1 receptor associated kinase 4)
- MAP3K7 (mitogen-activated protein kinase kinase kinase 7)
- MAPK11 (mitogen-activated protein kinase 11)
- MAPK13 (mitogen-activated protein kinase 13)
- MAPK3 (mitogen-activated protein kinase 3)
- NFKBIA (NFKB inhibitor alpha)
- NKX3-1 (NK3 homeobox 1)
- NLRP7 (NLR family pyrin domain containing 7)
- NR1D1 (nuclear receptor subfamily 1 group D member 1)
- PLCB1 (phospholipase C beta 1)
- PTGIS (prostaglandin I2 synthase)
- PYCARD (PYD and CARD domain containing)
- RPS6KA4 (ribosomal protein S6 kinase A4)
- RPS6KA5 (ribosomal protein S6 kinase A5)
- SFRP1 (secreted frizzled related protein 1)
- SOX9 (SRY-box transcription factor 9)
- ST18 (ST18 C2H2C-type zinc finger transcription factor)
- TANK (TRAF family member associated NFKB activator)
- TNIP2 (TNFAIP3 interacting protein 2)
- TOLLIP (toll interacting protein)
- USP10 (ubiquitin specific peptidase 10)

GO term: response to interleukin-1
Any process that results in a change in state or activity of a cell or an organism (in terms of movement, secretion, enzyme production, gene expression, etc.) as a result of an interleukin-1 stimulus.
Identifier: GO:0070555
Synonyms: response to IL-1
Parent terms: is a response to cytokine
Child terms with annotated genes: cellular response to interleukin-1 (45)
